# alpha-glucoside transmembrane transporter activity

Organism: Mus musculus
Source: Gene Ontology annotations
Aspect: molecular function
Evidence codes: IEA electronic annotation; ISO sequence orthology

Enables the transfer of alpha-glucosides from one side of a membrane to the other. Alpha-glucosides are glycosides in which the sugar group is a glucose residue, and the anomeric carbon of the bond is in an alpha configuration.

Genes annotated directly (2):
- Slc5a1 (solute carrier family 5 (sodium/glucose cotransporter), member 1): enables, ISO
- Slc5a2 (solute carrier family 5 (sodium/glucose cotransporter), member 2): enables, IEA; ISO

Identifier: GO:0015151
Parent terms: is a glucoside transmembrane transporter activity
